CHP2 (Homo sapiens): relations recorded in curated interaction databases

CHP2 interacts with ASAH1 (BioGRID) [PMID 33961781]; EBF2 (BioGRID) [PMID 33961781]; FAAP100 (BioGRID) [PMID 33961781]; FHIP2A (BioGRID) [PMID 33961781]; HRAS (BioGRID) [PMID 30639242]; MDFI (IntAct/BioGRID) [PMID 32296183]; PCDH7 (BioGRID) [PMID 33961781]; SLC9A1 (IntAct/BioGRID/HPRD) [PMID 12576672, 16710297, 31912575, 33961781]; SLC9A2 (BioGRID) [PMID 12576672]; SLC9A3 (BioGRID/HPRD) [PMID 12576672]; SLC9A4 (BioGRID) [PMID 12576672]; SLC9A5 (BioGRID) [PMID 12576672]; UCKL1 (BioGRID) [PMID 33961781].